# mitochondrial electron transport, cytochrome c to oxygen

Organism: Candida dubliniensis CD36
Source: Gene Ontology annotations
Aspect: biological process
Evidence codes: IEA electronic annotation

The transfer of electrons from cytochrome c to oxygen that occurs during oxidative phosphorylation, mediated by the multisubunit enzyme known as complex IV.

Genes annotated directly: acts upstream of or within, IEA (5):
CD36_08120 COX13 CD36_81460 CD36_73570 CD36_64885

Identifier: GO:0006123
Parent terms: is a aerobic electron transport chain; part of mitochondrial ATP synthesis coupled electron transport
